microRNA set: UBAC1
Species: Homo sapiens
Database: miEAA, NPInter mature

microRNAs (15):
hsa-miR-1273c hsa-miR-15a-3p hsa-miR-15b-3p hsa-miR-16-1-3p hsa-miR-1825 hsa-miR-195-3p hsa-miR-300 hsa-miR-335-3p hsa-miR-381-3p hsa-miR-424-3p hsa-miR-497-3p hsa-miR-498-5p hsa-miR-513c-5p hsa-miR-515-3p hsa-miR-519e-3p
